Compound: BAY439006 (Sorafenib, Nexavar)
Species: Homo sapiens
Database: DSigDB
Evidence: kinase inhibitor profiling, MRC panel

Targets (4):
- MAPK14 (mitogen-activated protein kinase 14): 14.0% of control activity at 10.00uM
- AURKB (aurora kinase B): 15.0% of control activity at 10.00uM
- MAPK15 (mitogen-activated protein kinase 15): 7.0% of control activity at 10.00uM
- HIPK2 (homeodomain interacting protein kinase 2): 14.0% of control activity at 10.00uM
